# Phalangeal cone-shaped epiphyses

Organism: Homo sapiens
Source: Human Phenotype Ontology gene annotations

Cone-shaped epiphyses of the phalanges of the hands or feet. Cone-shaped epiphyses (also known as coned epiphyses) are epiphyses that invaginate into cupped metaphyses. That is, the epiphysis has a cone-shaped distal extension resulting from increased growth of the central portion of the epiphysis relative to its periphery.

Genes with this phenotype in their diseases (5):
- FBN1 (fibrillin 1): Geleophysic dysplasia (ORPHA:2623, frequent)
- MIR140 (microRNA 140): spondyloepiphyseal dysplasia, nishimura type (OMIM:618618, 1/1)
- ADAMTSL2 (ADAMTS like 2): Geleophysic dysplasia (ORPHA:2623, frequent)
- LTBP3 (latent transforming growth factor beta binding protein 3): Geleophysic dysplasia (ORPHA:2623, frequent)
- IFT140 (intraflagellar transport 140): short-rib thoracic dysplasia 9 with or without polydactyly (OMIM:266920, 10/10)

Further genes annotated to more specific terms (28):
- FGFR3 (fibroblast growth factor receptor 3)
- EVC2 (EvC ciliary complex subunit 2)
- IHH (Indian hedgehog signaling molecule)
- EIF2AK3 (eukaryotic translation initiation factor 2 alpha kinase 3)
- TRIP11 (thyroid hormone receptor interactor 11)
- KIF15 (kinesin family member 15)
- PRKAR1A (protein kinase cAMP-dependent type I regulatory subunit alpha)
- GPX4 (glutathione peroxidase 4)
- IFT52 (intraflagellar transport 52)
- ATR (ATR checkpoint kinase)
- MIA3 (MIA SH3 domain ER export factor 3)
- NPR2 (natriuretic peptide receptor 2)
- COL2A1 (collagen type II alpha 1 chain)
- EVC (EvC ciliary complex subunit 1)
- GDF5 (growth differentiation factor 5)
- RUNX2 (RUNX family transcription factor 2)
- COG4 (component of oligomeric golgi complex 4)
- MRPS28 (mitochondrial ribosomal protein S28)
- EXT1 (exostosin glycosyltransferase 1)
- FLNA (filamin A)
- NEK1 (NIMA related kinase 1)
- DYM (dymeclin)
- TRPS1 (transcriptional repressor GATA binding 1)
- IFT172 (intraflagellar transport 172)
- RMRP (RNA component of mitochondrial RNA processing endoribonuclease)
- RAD21 (RAD21 cohesin complex component)
- SRCAP (Snf2 related CREBBP activator protein)
- BGN (biglycan)

Identifier: HP:0034281
Synonyms: Cone-shaped epiphyses of phalanges; Cone-shaped phalangeal epiphyses
Parent terms: is a Cone-shaped epiphysis
Child terms with annotated genes: Cone-shaped epiphyses of the phalanges of the hand (30)
